Organism: Homo sapiens
Source: ChEA3, Enrichr query co-occurrence library
Content: the 300 genes that most often appear with the factor in gene lists submitted for enrichment analysis

Co-occurring genes (298):
ITM2C, NCOA3, BHLHE40, HOOK2, EGR1, DDIT4, CDKN1A, DDOST, TAPBP, PDPK1, CTDSP2, ID3, MLF2, NEURL1, CIRBP, TXNIP, JUNB, TRAF3, PXDN, BTG2, DDAH2, PRKCSH, JUN, GDF15, BRD2,
PKN1, CITED2, RXRB, MRPS12, JUND, LRIG1, FLOT1, DUSP12, DNPEP, MXD4, PTP4A3, LONP1, DDR2, AURKB, PRNP, FOS, GRN, RHOB, HHAT, SLC2A1, GC, RGL2, KLF6, WBP2, COLEC11,
ID1, SOAT2, IER3, EFNA1, ID2, SMIM29, MKNK2, HECA, SGK1, NDRG1, BAG6, TSC22D3, LGALS1, FEM1C, DAXX, MRTFA, HSPA8, ABCB1, TUBB2A, P4HB, HSPB1, NFKBIA, PPP1R15A, KLF2, GNPDA1,
VEGFA, PLPPR3, PCDHB16, CRIP2, SLC29A1, DUSP6, SEC14L2, IRS2, PHLDA1, JUP, PIGQ, FADS1, MRPS7, PGF, H1-0, GRINA, CBX4, TLE5, CSTB, CENPB, SQSTM1, HOOK1, FASN, CKB, SOX4,
ULK1, GSN, CEBPB, INSIG1, TGIF1, ZFP36, BTG1, WSB1, CELSR1, PDCD4, GADD45B, BCL3, SERPINB8, AGRN, TOMM40, LDLR, HYAL1, ZMIZ1, BBC3, CHD6, ABTB1, RABAC1, ISYNA1, H1-2, B3GALT4,
RRAS, ATP1B1, FAM89B, YPEL3, RING1, CLIC1, AKT1, PLEC, KLHL24, MYH9, EHMT2, CXCR4, APOE, PNPLA2, MYLIP, TSC22D1, CXXC5, DLEC1, SOCS2, MAFG, F2R, SUN2, PIGU, CHEK2, PGAP3,
GNAI2, SSBP4, SMAD3, PITRM1, ITPR3, ANGPTL4, DNAL4, VIM, DDIT3, TUBA1A, RXRA, ATF3, PTPRF, MYC, PRRC2A, KLF9, CTSB, DHRS3, CCDC92, PKM, PALM, TUBB2B, MTCH1, LMNA, THBS3,
VSIG2, CCND1, MIDN, VARS1, ZFP36L2, IGFBP2, CTDSP1, H2AX, PSMB8, ATF6B, FANCA, PIM3, RGS2, TK1, SEC14L3, JARID2, EFNA2, ZNF467, KLF13, DPYSL2, HFE, SLC25A21, TRAPPC6A, GADD45G, LY6E,
TINAGL1, B3GNT2, LRP10, NPPC, SLC38A1, NFKBIL1, THRA, PBX2P1, CCNG2, POLR1G, ORAI3, COL4A1, GAA, PIK3IP1, SPARC, FZD2, SLC16A3, HSD17B8, GPSM3, NHERF1, PGLS, MDK, GABARAPL1, IER2, SLC7A5,
SHISA5, SQLE, DYRK1B, DNAJB2, NOTCH1, PNRC1, KLF4, ZFHX3, DNAJB1, PHF1, TMEM132A, EHD1, TUBB4B, ACTB, CADM1, MNT, TM7SF2, XBP1P1, NINJ1, LITAF, AHNAK, RALGDS, LMO4, HSPH1, SESN1,
SDC4, ZNF428, COL4A2, MT2A, IRF9, S100A6, HES6, TRIB3, GADD45A, RHOU, ZFP36L1, LGMN, BCL6, TNFRSF12A, IRF2BPL, CIC, CAMTA2, IL6ST, ABCA1, GPX4, PLK2, PSMB9, CCND3, EPRS1, PIK3R2,
EEF2, OSER1, CEBPD, NREP, IGFBP4, PFKL, TP53INP1, ATF5, AGPAT1, POLR2D, CYB5R1, NR2F6, HMOX1, PCBP4, SREBF1, CALCOCO1, GATD3, FTH1, STAT3, CACNA1A, PLXND1, EMP3, TFRC

Transcription factor: ZBTB22 (zinc finger and BTB domain containing 22)
